Organism: Mus musculus
Source: miEAA, NPInter precursor

microRNAs (2):
mmu-mir-200b mmu-mir-494

microRNA set: Gm20530
